cfa-miR-8906
Canis lupus familiaris, miRDB v6.0

Method: targets predicted by MirTarget, scored from 50 to 100; a score above 80 is most likely real

Predicted targets, score 80 to 90 (39):
RNF144B GRIK3 PRXL2A MAGI3 PTPN3 ANKRD17 TIMD4 ATP6V1B2 DOK4 HLF UPF3B NIBAN1 PLAAT5 MIMS1 NUFIP2 NECTIN1 NSL1 SAR1A CFAP92 RILPL1 FGD6 MAP4K5 SYCP2L GATA3 CLIC5
MRRF HMGB1 CYP7A1 UBN1 TMBIM6 KDELR1 MRPL19 FNDC3A CHMP3 ZNF646 IFNLR1 ATXN1L HROB SAAL1

Predicted targets, score 90 to 100 (12):
- ADGRG5 (adhesion G protein-coupled receptor G5)
- BICD2 (BICD cargo adaptor 2)
- CSNK1G1 (casein kinase 1 gamma 1)
- DDAH1 (dimethylarginine dimethylaminohydrolase 1)
- IFNAR1 (interferon alpha and beta receptor subunit 1)
- MS4A1 (membrane spanning 4-domains A1)
- MTMR4 (myotubularin related protein 4)
- MYRF (myelin regulatory factor)
- NRF1 (nuclear respiratory factor 1)
- PKNOX2 (PBX/knotted 1 homeobox 2)
- RNF5 (ring finger protein 5)
- TSC1 (TSC complex subunit 1)

Transcript models since retired from RefSeq, score 80 or more (96):
- XM_014118532
- XM_005624852
- XM_014122446
- XM_005619598
- XM_005622353
- XM_014113317
- XM_014121634
- XM_014116968
- XM_005619666
- XM_014109529
- XM_005624854
- XM_014118531
- XM_014115886
- XM_014122778
- XM_005624851
- XM_014121636
- XM_014121631
- XM_005619667
- XM_003435223
- XM_014119033
- XM_014116197
- XM_014107306
- XM_005640829
- XM_014113316
- XM_848169
- XM_014121638
- XM_014121630
- XM_005637108
- XM_846278
- XM_014121637
- XM_005621247
- XM_014121624
- XM_005627344
- XM_005617520
- XM_014122325
- XM_014121632
- XM_014119031
- XM_545359
- XM_847239
- XM_003639713
- XM_014116892
- XM_014110631
- XM_014116205
- XM_005624853
- XM_014107307
- XM_014107323
- XM_014119034
- XM_014114706
- XM_005638840
- XM_014119029
- XM_014121629
- XM_014116516
- XM_005632215
- XM_014118530
- XM_005625176
- XM_005633300
- XM_005632213
- XM_014121639
- XM_544331
- XM_005631816
- XM_014121511
- XM_014121346
- XM_014121625
- XM_537047
- XM_005627345
- XM_014121635
- XM_014119032
- XM_005621729
- XM_014121628
- XM_005625695
- XM_005626251
- XM_014114431
- XM_537296
- XM_014121640
- XM_014120890
- XM_014116969
- XM_014121633
- XM_014116777
- XM_544038
- XM_536535
- XM_014107008
- XM_005626911
- XM_005624734
- XM_014113315
- XM_005620294
- XM_014113436
- XM_005636692
- XM_003640073
- XM_014119028
- XM_003431483
- XM_005625826
- XM_014121627
- XM_014119038
- XM_014116967
- XM_005626910
- XM_539128
